# Cl-IB-MECA

Organism: Homo sapiens
Source: DSigDB
Evidence: PubChem bioassay activity

Targets (4):
- GALR3 (galanin receptor 3)
- NFE2L2 (NFE2 like bZIP transcription factor 2): Potency 18.3564 uM
- TDP1 (tyrosyl-DNA phosphodiesterase 1): Potency 20.5962 uM
- IL1B (interleukin 1 beta)
